MP_ABSENT_VISCERAL_YOLK_SAC_BLOOD_ISLANDS
Mus musculus, MSigDB 2026.2.Mm, Mammalian Phenotype Ontology

absence of the masses of developing blood cells attached to endothelium in the yolk sac

Exact source: MP:0001721

Members (14):
- Bmp4 (bone morphogenetic protein 4)
- Csk (c-src tyrosine kinase)
- Elp1 (elongator complex protein 1)
- Etv2 (ets variant 2)
- F5 (coagulation factor V)
- Fgfr1 (fibroblast growth factor receptor 1)
- Fn1 (fibronectin 1)
- Kdr (kinase insert domain protein receptor)
- Ldb1 (LIM domain binding 1)
- Lmo2 (LIM domain only 2)
- Plcg1 (phospholipase C, gamma 1)
- Tal1 (T cell acute lymphocytic leukemia 1)
- Tfpi (tissue factor pathway inhibitor)
- Yap1 (yes-associated protein 1)
